Organism: Danio rerio
Source: Gene Ontology annotations
Aspect: biological process
Evidence codes: ISS sequence or structural similarity

Genes annotated directly (1):
- metrnla: involved in, ISS

GO term: positive regulation of brown fat cell differentiation
Any process that increases the rate, frequency, or extent of brown fat cell differentiation. Brown fat cell differentiation is the process in which a relatively unspecialized cell acquires specialized features of a brown adipocyte, an animal connective tissue cell involved in adaptive thermogenesis. Brown adipocytes contain multiple small droplets of triglycerides and a high number of mitochondria.
Identifier: GO:0090336
Parent terms: is a positive regulation of fat cell differentiation; is a regulation of brown fat cell differentiation
Regulates: positively regulates brown fat cell differentiation
